Organism: Mus musculus
Source: Alliance of Genome Resources disease annotations
Evidence codes: IEA electronic annotation; TAS traceable author statement

Associated genes (2):
- Cant1 (calcium activated nucleotidase 1): implicated, TAS (Cant1<tm1.2Aros>) PMID:30439444; TAS (Cant1<tm1.1Aros>) PMID:30439444 | implicated via orthology, IEA based on CANT1 (Hsa)
- Xylt1 (xylosyltransferase 1): implicated via orthology, IEA based on XYLT1 (Hsa)

Disease: Desbuquois dysplasia
An osteochondrodysplasia characterized by short stature, joint laxity, scoliosis, and advanced carpal ossification with a delta phalanx.
Identifier: DOID:0060462
Synonyms: Desbuquois Syndrome; micromelic dwarfism with vertebral and metaphyseal abnormalities and advanced carpotarsal ossification
Parent terms: is a polydactyly; is a osteochondrodysplasia; is a Heterotopic Ossification; is a Joint Instability; is a Dwarfism; is a Craniofacial Abnormalities
